Organism: Mus musculus
Source: miEAA, NPInter mature

microRNAs (12):
mmu-miR-1962, mmu-miR-107-3p, mmu-miR-203-3p, mmu-miR-125a-3p, mmu-miR-326-3p, mmu-miR-28a-3p, mmu-miR-485-3p, mmu-miR-330-3p, mmu-miR-487b-3p, mmu-miR-1943-5p, mmu-miR-103-3p, mmu-miR-542-3p

microRNA set: Vat1
